Organism: Homo sapiens
Source: Orphanet rare diseases and associated genes

Associated genes (1):
- KERA (keratocan): disease-causing germline mutation(s) (loss of function), PMID:10802664

Disease: Congenital cornea plana
A rare developmental defect of the eye characterized by usually bilateral absence of the normal protrusion of the cornea from the sclera, the corneal curvature being the same as that of the adjacent sclera. Most patients develop hyperopia, hazy corneal limbus, and arcus lipoides at an early age. The condition may present as an autosomal dominant or an autosomal recessive form, with the latter showing more severe signs and symptoms (such as a round and opaque thickening located centrally in the cornea) and more frequent association with other ocular anomalies.
Identifier: ORPHA:53691
Parent terms: is a Developmental defect of the eye; is a Rare hyperopia and astigmatism; is a Rare genetic corneal disorder; is a Genetic developmental defect of the eye; is a Rare corneal disorder
